microRNA set: Stxbp5
Species: Mus musculus
Database: miEAA, miRTarBase mature

microRNAs (6):
- mmu-miR-17-5p
- mmu-miR-5134-5p
- mmu-miR-881-3p
- mmu-miR-494-3p
- mmu-miR-129-5p
- mmu-miR-3069-5p
